# BIOCARTA_CSK_PATHWAY

Organism: Mus musculus
Source: MSigDB 2026.2.Mm, BioCarta pathways

Activation of Csk by cAMP-dependent Protein Kinase Inhibits Signaling through the T Cell Receptor. Interaction of T cell receptor with specific antigen in the context of MHC II activates a signal transduction pathway that leads to T cell activation. In the T cell receptor signaling pathway, the src family kinases Lck and Fyn are activated to phosphorylate proteins in the T cell receptor complex which recruit and activate the ZAP70 kinase. The activation of ZAP70 phosphorylates downstream targets that activate MAP kinase pathways and cause T cell activation. The CD45 phosphorylase also plays a role in T cell receptor signaling, dephosphorylated Lck and Fyn to activate them. Other factors modulate T cell receptor activation. Csk (COOH-terminal Srk kinase) phosphorylates Lck and deactivates it, opposing the action of CD45. The phosphorylation of Lck by Csk inhibits T cell receptor signaling and inhibits T cell activation. Csk activity is regulated in T cells by PKA, the cAMP-dependent protein kinase activated by the second messenger cAMP. The activity of Csk also appears to depend on other factors such as CBP, which recruits Csk to the plasma membrane in lipid rafts where other signaling factors such the T cell receptor complex are localized. CBP also directly activates Csk.

Members (16):
- Adcy1 (adenylate cyclase 1)
- Cd247 (CD247 antigen)
- Cd3d (CD3 antigen, delta polypeptide)
- Cd3e (CD3 antigen, epsilon polypeptide)
- Cd3g (CD3 antigen, gamma polypeptide)
- Cd4 (CD4 antigen)
- Crebbp (CREB binding protein)
- Csk (c-src tyrosine kinase)
- Lck (lck proto-oncogene, Src family tyrosine kinase)
- Prkacb (protein kinase, cAMP dependent, catalytic, beta)
- Prkar1a (protein kinase, cAMP dependent regulatory, type I, alpha)
- Prkar1b (protein kinase, cAMP dependent regulatory, type I beta)
- Prkar2a (protein kinase, cAMP dependent regulatory, type II alpha)
- Prkar2b (protein kinase, cAMP dependent regulatory, type II beta)
- Ptprc (protein tyrosine phosphatase receptor type C)
- Zap70 (zeta-chain (TCR) associated protein kinase)
